Organism: Homo sapiens
Source: miEAA, NPInter mature

microRNAs (1):
hsa-miR-136-3p

microRNA set: AC002116.8
